# hypomyelinating leukodystrophy 19

Organism: Homo sapiens
Source: Alliance of Genome Resources disease annotations
Evidence codes: IAGP association of genotype and phenotype; IEA electronic annotation

A hypomyelinating leukodystrophy characterized by onset of transient neurologic abnormalities in early infancy with resolution within the first or second decades that has material basis in heterozygous mutation in the TMEM63A gene on chromosome 1q42.

Associated genes (1):
- TMEM63A (transmembrane protein 63A): implicated via orthology, IEA based on tmem63a (Dre) | implicated, IAGP

Identifier: DOID:0070400
Synonyms: HLD19; hypomyelinating leukodystrophy 19, transient infantile; TMEM63A-RELATED CONDITION
Parent terms: is a autosomal dominant disease; is a hypomyelinating leukodystrophy
